mir-7
Rattus norvegicus, miEAA, miRBase Family precursor

microRNAs (3):
- rno-mir-7a-1
- rno-mir-7a-2
- rno-mir-7b
